Disease: hereditary sensory and autonomic neuropathy type 6
Species: Homo sapiens
Database: GenCC gene-disease validity submissions
Identifier: MONDO:0013839

Genes (1):
- DST (dystonin): moderate (autosomal recessive, Ambry Genetics); definitive (autosomal recessive, ClinGen) PMID:7736575 PMID:9242412; strong (autosomal recessive, Labcorp Genetics (formerly Invitae)) PMID:208618 PMID:22522446; supportive (autosomal recessive, Orphanet) PMID:22522446; 2 more
